# GW830900A

Organism: Homo sapiens
Source: DSigDB
Evidence: kinase inhibitor profiling, GSK panel

Targets (1):
- AURKC (aurora kinase C): 5.47% of control activity at 1uM
